# glycine:2-oxoglutarate transaminase activity

Organism: Danio rerio
Source: Gene Ontology annotations
Aspect: molecular function
Evidence codes: IEA electronic annotation

Catalysis of the reaction: glycine + 2-oxoglutarate = glyoxylate + L-glutamate.

Genes annotated directly (1):
- aadat (aminoadipate aminotransferase): enables, IEA

Identifier: GO:0047958
Synonyms: glutamate-glyoxylate transaminase activity; glycine:2-oxoglutarate aminotransferase activity; L-glutamate:glyoxylate aminotransferase activity
Parent terms: is a amino acid transaminase activity
